DELANZOMIB
Homo sapiens, Probes & Drugs

Targets (11):
- PSMB9 (proteasome 20S subunit beta 9): biochemical pActivity 9.0
- PSMB1 (proteasome 20S subunit beta 1): biochemical pActivity 7.51
- ELANE (elastase, neutrophil expressed): biochemical pActivity 5.45
- PSMB8 (proteasome 20S subunit beta 8): biochemical pActivity 8.52
- PSMB10 (proteasome 20S subunit beta 10): biochemical pActivity 8.0
- CTSG (cathepsin G): biochemical pActivity 6.77; cellular pActivity 7.87
- PSMB5 (proteasome 20S subunit beta 5): inhibitor; covalent; biochemical pActivity 8.52
- CMA1 (chymase 1): biochemical pActivity 5.45
- CYP3A4 (cytochrome P450 family 3 subfamily A member 4): biochemical pActivity 5.46
- PSMB2 (proteasome 20S subunit beta 2): biochemical pActivity 5.46
- PSMB6 (proteasome 20S subunit beta 6): inhibitor; covalent
